Organism: Mus musculus
Source: MSigDB 2026.2.Mm, Mammalian Phenotype Ontology

Members (7):
- Fgf9 (fibroblast growth factor 9)
- Nid2 (nidogen 2)
- Bmal1 (basic helix-loop-helix ARNT like 1)
- Enpp1 (ectonucleotide pyrophosphatase/phosphodiesterase 1)
- Ank (progressive ankylosis)
- Smad3 (SMAD family member 3)
- Prg4 (proteoglycan 4 (megakaryocyte stimulating factor, articular superficial zone protein))

Set: MP_CALCIFIED_JOINT
pathologic deposition of calcium salts in the joints
Exact source: MP:0003200
